PDK2 (pyruvate dehydrogenase kinase 2)
Homo sapiens, KEA3, mentha library

Content: binding partners from mentha

Interacting proteins (17):
ACAD9 ADCK2 CTTN DLAT FECH HIC2 HTT ISOC2 PDHA1 PDHB PDHX PDK1 PDK3 PDK4 STAT5A SYT12 VSIG4
